Gene set: establishment of protein localization to endoplasmic reticulum (GO:0072599)
Species: Caenorhabditis elegans
Database: WormEnrichr library Coexpression Predicted GO Biological Process 2018
Set type: genes predicted for the term from their co-expression with genes already linked to it

Genes (200):
aos-1, apc-11, arch-1, arf-1, arl-5, arv-1, arx-7, ash-2, atg-5, atp-3, blos-2, blos-4, brc-1, C27F2.4, C34C12.8, C43E11.9, cap-2, cdc-73, ced-10, ceh-21, cfap-20, cfim-1, chaf-1, cir-1, cks-1,
cni-1, copz-1, cox-4, cox-5A, cox-5B, cpsf-4, crls-1, csc-1, cup-2, dad-1, dbt-1, der-2, dhfr-1, dlc-1, dnj-21, dnj-9, dpy-30, dss-1, eif-3.K, ekl-4, elof-1, emc-6, emg-1, evl-18, F22B5.10,
F25G6.8, F26D11.1, F44E2.6, F45H10.2, F49C12.11, F52B11.2, F54E7.9, fath-1, fkb-1, fkb-2, fndc-1, fnta-1, frh-1, gnrr-2, hadb-1, hel-1, his-72, hmg-1.1, hsb-1, idi-1, ints-6, isp-1, josd-1, kbp-2, kin-10,
knl-3, lcmt-1, let-607, let-70, let-767, lig-4, lin-26, lin-37, lmtr-2, lpd-2, lsm-1, lsm-3, lsm-4, ltah-1.1, maea-1, mag-1, mals-1, mdt-10, mdt-18, mdt-19, mei-1, memb-1, mif-3, mog-2, mog-3,
mom-5, mrg-1, mrpl-10, mrpl-13, mrpl-23, mrps-16, mrps-21, mvb-12, mxl-1, ndx-4, nfyb-1, npp-18, nxt-1, nyn-2, otub-1, pas-6, pbs-2, pbs-4, pen-2, phip-1, pigu-1, pola-1, popl-4, pph-6, prx-14,
raga-1, ran-1, rbm-22, rbx-1, rer-1, rfc-3, rfk-1, rib-2, rnf-121, rnf-5, rnp-1, rnp-2, rnp-3, rnp-4, rpb-7, rpb-9, rpn-7, rpt-4, rsp-2, rsp-3, rsp-4, rsp-6, sam-4, sao-1, saps-1,
sec-11, sec-12, sec-61.B, sec-61.G, sftb-6, smo-1, snpn-1, snr-1, snr-3, snr-4, snr-5, snr-6, snr-7, snrp-3, snu-13, spcs-1, spcs-2, sqv-3, T03F1.12, T13F2.2, T23G11.7, taf-10, taf-13, thoc-5, tin-10,
tmed-4, tmem-208, tomm-7, top-1, tram-1, trpp-3, trpp-5, ubc-13, ubc-16, ubc-18, ubc-9, ubh-2, unc-61, vhl-1, vps-28, vps-29, W09G3.8, wdr-12, xpo-2, Y48A6B.3, Y54E10A.10, Y54G11A.9, Y57E12AL.6, Y57G11C.33, Y74C10AL.2
